Organism: Homo sapiens
Source: Probes & Drugs

Targets (7):
- CYP1A2 (cytochrome P450 family 1 subfamily A member 2): biochemical pActivity 4.89
- CYP2B6 (cytochrome P450 family 2 subfamily B member 6): biochemical pActivity 4.62
- CYP2C19 (cytochrome P450 family 2 subfamily C member 19): biochemical pActivity 5.8
- CYP2C8 (cytochrome P450 family 2 subfamily C member 8): biochemical pActivity 5.32
- CYP2C9 (cytochrome P450 family 2 subfamily C member 9): biochemical pActivity 4.3
- CYP2D6 (cytochrome P450 family 2 subfamily D member 6 (gene/pseudogene)): biochemical pActivity 5.06
- CYP2E1 (cytochrome P450 family 2 subfamily E member 1): biochemical pActivity 4.3

Compound: PD119593
